Organism: Homo sapiens
Source: Alliance of Genome Resources disease annotations
Evidence codes: IAGP association of genotype and phenotype

Associated genes (1):
- DNMT3B (DNA methyltransferase 3 beta): implicated, IAGP

Disease: facioscapulohumeral muscular dystrophy 4
A facioscapulohumeral muscular dystrophy characterized by adult onset of progressive muscle weakness of the face and upper extremity muscles with disease progression that has material basis in the combination of a heterozygous mutation in the DNMT3B gene on chromosome 20q11 and presence of a haplotype on chromosome 4 that is permissive for DUX4 expression.
Identifier: DOID:0060918
Synonyms: facioscapulohumeral muscular dystrophy 4, digenic; facioscapulohumeral muscular dystrophy type 4; FSHD4
Parent terms: is a digenic disease; is a facioscapulohumeral muscular dystrophy
